Organism: Homo sapiens
Source: miEAA, NPInter mature

microRNAs (7):
- hsa-miR-1226-3p
- hsa-miR-1262
- hsa-miR-1301-3p
- hsa-miR-1911-3p
- hsa-miR-219a-1-3p
- hsa-miR-2861
- hsa-miR-484

microRNA set: TRIM46
